TG(20:1(11Z)/24:1(15Z)/22:2(13Z,16Z))
Homo sapiens, Harmonizome dataset HMDB Metabolites of Enzymes

Link: http://www.hmdb.ca/metabolites/HMDB50575
Set type: metabolite
Association: protein-metabolite associations by manual literature curation
Measurement: association by literature curation

Genes (34):
APOA1, APOA4, APOA5, APOB, APOC3, APOE, CD36, CEL, CES1, CETP, CPT1A, CPT1B, CPT2, DGAT1, DGAT2, LIPA, LIPC, LIPE, LIPF, LIPG, LPL, MGLL, MOGAT1, MOGAT2, MOGAT3,
MTTP, P4HB, PLB1, PNLIP, PNLIPRP1, PNLIPRP2, PNPLA3, PNPLA4, SLC27A1
